Organism: Macaca mulatta
Source: Gene Ontology annotations
Aspect: cellular component
Evidence codes: IBA biological aspect of ancestor; IEA electronic annotation

Genes annotated directly (2):
- SPATA7 (spermatogenesis associated 7): is active in, IBA; IEA
- GUCY2F (guanylate cyclase 2F, retinal): is active in, IBA | located in, IEA

Genes annotated directly: located in, IEA (4):
ZNF319, RD3, ATP1A4, SLC24A1

GO term: rod photoreceptor outer segment
The outer segment of a vertebrate rod photoreceptor that contains sealed membrane discs that are not connected to the ciliary membrane and containing rhodopsin photoreceptor proteins.
Identifier: GO:0120200
Parent terms: is a photoreceptor outer segment
